# increased keratinocyte apoptosis

Organism: Mus musculus
Source: Mouse Genome Informatics, Mammalian Phenotype annotations of single-gene genotypes

increase in the number of keratinocytes undergoing programmed cell death

Genes whose perturbation gives this phenotype (9):
- Cebpb (CCAAT/enhancer binding protein beta): Cebpb<tm1Pfj>/Cebpb<tm1Pfj> PMID:11756662
- Esr2 (estrogen receptor 2 (beta)): Esr2<tm1Unc>/Esr2<tm1Unc> PMID:15591132
- Ikbkg (inhibitor of kappaB kinase gamma): Ikbkg<tm1Mka>/Ikbkg<+> PMID:10911991; Ikbkg<tm1Mpa>/Ikbkg<+> PMID:10911992
- Klf10 (Kruppel-like transcription factor 10): Klf10<tm1Wkle>/Klf10<tm1Wkle> PMID:22349513
- Lgals7 (lectin, galactose binding, soluble 7): Lgals7<tm1Ijmfp>/Lgals7<tm1Ijmfp> PMID:18829868
- Pkp3 (plakophilin 3): Pkp3<tm1.1Fvr>/Pkp3<tm1.1Fvr> PMID:18079750
- Ppard (peroxisome proliferator activator receptor delta): Ppard<tm1Wwah>/Ppard<tm1Wwah> PMID:15713628
- Prdx1 (peroxiredoxin 1): Prdx1<tm1Yu>/Prdx1<tm1Yu> PMID:32736685
- Sharpin (SHANK-associated RH domain interacting protein): Sharpin<cpdm>/Sharpin<cpdm> PMID:10201907

Identifier: MP:0009580
Parent terms: is a abnormal keratinocyte apoptosis; is a increased apoptosis
